Organism: Homo sapiens
Source: Probes & Drugs

Targets (5):
- CHRM2 (cholinergic receptor muscarinic 2): biochemical pActivity 5.89
- HTR2A (5-hydroxytryptamine receptor 2A): biochemical pActivity 5.8
- SLC6A2 (solute carrier family 6 member 2): biochemical pActivity 9.1
- SLC6A3 (solute carrier family 6 member 3): biochemical pActivity 5.03
- SLC6A4 (solute carrier family 6 member 4): biochemical pActivity 6.07

Compound: TALSUPRAM
